Organism: Canis lupus familiaris
Source: Gene Ontology annotations
Aspect: biological process
Evidence codes: IEA electronic annotation

Genes annotated directly (1):
- SNCA (synuclein alpha): involved in, IEA

GO term: negative regulation of norepinephrine uptake
Any process that stops, prevents, or reduces the frequency, rate or extent of the directed movement of norepinephrine into a cell.
Identifier: GO:0051622
Synonyms: down regulation of norepinephrine uptake; down-regulation of norepinephrine uptake; downregulation of norepinephrine uptake; negative regulation of levarterenol uptake; negative regulation of noradrenaline uptake; negative regulation of norepinephrine import
Parent terms: is a negative regulation of transport; is a regulation of norepinephrine uptake
Regulates: negatively regulates norepinephrine uptake
